Sox8 (SRY (sex determining region Y)-box 8)
Mus musculus, TFLink, small- and large-scale evidence

Targets (4):
Sox10, Sox9, Col1a1, Amh
